Compounds and their targets, Probes & Drugs
Organism: Homo sapiens

PMID19800804C12: LPAR3 (antagonist; biochemical pActivity 5.52)
H2L5186303: LPAR3 (antagonist; biochemical pActivity 5.91); LPAR2 (antagonist; biochemical pActivity 8.05)
VPC12249: LPAR3 (antagonist; biochemical pActivity 6.37); LPAR1 (antagonist; biochemical pActivity 6.05; cellular pActivity 5.6); S1PR3 (agonist; biochemical pActivity 6.5)
farnesyl monophosphate: LPAR3 (antagonist; biochemical pActivity 6.81); LPAR5 (agonist; biochemical pActivity 7.31); LPAR4 (antagonist; biochemical pActivity 5.84)
PHOSPHORIC ACID MONODODECYL ESTER: LPAR3 (antagonist; biochemical pActivity 7.05; cellular pActivity 6.67); LPAR2 (agonist; biochemical pActivity 6.2; cellular pActivity 5.51); LPAR1 (cellular pActivity 5.71)
PD004455: LPAR3 (biochemical pActivity 6.84)
LPA2 antagonist 2: LPAR3 (cellular pActivity 5.01); LPAR2 (cellular pActivity 7.62)
PD129669: LPAR3 (cellular pActivity 5.08); LPAR1 (biochemical pActivity 7.7; cellular pActivity 7.68)
GRI 977143: LPAR3 (cellular pActivity 5.18); LPAR2 (cellular pActivity 5.48)
Decyl-phosphonic acid: LPAR3 (cellular pActivity 6.04)
Phosphoric acid monodec-9-enyl ester: LPAR3 (cellular pActivity 6.2); LPAR2 (cellular pActivity 5.42)
PD187925: LPAR3 (cellular pActivity 6.26)
Dodecyl-phosphonic acid: LPAR3 (cellular pActivity 6.35)
PHOSPHORIC ACID MONOTETRADECYL ESTER: LPAR3 (cellular pActivity 6.53); LPAR1 (cellular pActivity 5.8)
Thiophosphoric acid dec-9-enyl ester: LPAR3 (cellular pActivity 6.68)
LPA5 antagonist 2: LPAR5 (antagonist; biochemical pActivity 7.2; cellular pActivity 6.82)
AS2717638: LPAR5 (antagonist; biochemical pActivity 7.42; cellular pActivity 7.42)
compound 66 [PMID: 36126387]: LPAR5 (antagonist; biochemical pActivity 7.5; cellular pActivity 6.98)
H2L 5765834: LPAR5 (biochemical pActivity 6.54; cellular pActivity 6.33); LPAR3 (biochemical pActivity 6.64; cellular pActivity 6.12); LPAR1 (biochemical pActivity 7.32; cellular pActivity 7.03)
PD128438: LPAR5 (biochemical pActivity 7.52)
PD019586: LPAR5 (cellular pActivity 7.42)
WAY-358597: LPDC (biochemical pActivity 5.78)
WAY-601705: LPDC (biochemical pActivity 5.98)
WAY-601708: LPDC (biochemical pActivity 6.07)
KDM4C-IN-1: LPDC (biochemical pActivity 7.15); KDM4C (biochemical pActivity 8.1)
XEN445: LPL (biochemical pActivity 4.7); LIPC (biochemical pActivity 5.02); LIPG (biochemical pActivity 6.79; cellular pActivity 6.6)
PD218400: LPL (biochemical pActivity 5.05; cellular pActivity 4.7); LIPG (biochemical pActivity 4.96; cellular pActivity 4.72)
PD241379: LPL (biochemical pActivity 5.36; cellular pActivity 4.92); LIPG (biochemical pActivity 6.0; cellular pActivity 6.0)
PD086187: LPL (biochemical pActivity 6.7); LIPE (biochemical pActivity 7.64); LIPC (biochemical pActivity 5.75)
IBROLIPIM: LPL (modulator)
MPO-IN-28: LPO (biochemical pActivity 5.5); MPO (inhibitor; biochemical pActivity 7.36)
TREHALOSE: LPQY (biochemical pActivity 4.44)
TCA1: LPQY (biochemical pActivity 4.85); DPRE1 (biochemical pActivity 7.28)
Murepavadin: LPTD (inhibitor; drug target)
ACHN-975: LPXC (biochemical pActivity 10.7)
PD005315: LPXC (biochemical pActivity 5.7)
Tu-514: LPXC (biochemical pActivity 6.19)
TP0586532: LPXC (biochemical pActivity 7.0)
L 161240: LPXC (biochemical pActivity 7.41)
CHIR-090: LPXC (biochemical pActivity 8.46)
